Gene set: GOBP_NATURAL_KILLER_CELL_DEGRANULATION
Species: Homo sapiens
Database: MSigDB 2026.2.Hs, GO biological process
Description: natural killer cell degranulation
Exact source: GO:0043320

Members (10):
AP1G1 CD160 CORO1A FCGR3A HLA-F KLRC2 KLRF2 LAMP1 NKG7 VAMP7
